Organism: Drosophila melanogaster
Source: Alliance of Genome Resources curated wild-type expression

Genes expressed here (1):
- Ubx (Ultrabithorax): (embryonic stage 14, immunohistochemistry) PMID:2575066

Structure: embryonic abdominal 3 neuromere
Any embryonic neuromere (FBbt:00052717) that is part of some abdominal segment 3 (FBbt:00000024).
Identifier: FBbt:00001095
Parent terms: is a embryonic abdominal neuromere; part of embryonic abdominal segment 3
